GO term: L-proline transmembrane transport
Species: Candida albicans SC5314
Database: Gene Ontology annotations
Description: The directed movement of L-proline across a membrane.
Identifier: GO:1904555
Parent terms: is a proline transport; is a proline transmembrane transport; is a L-alpha-amino acid transmembrane transport
Aspect: biological process
Evidence codes: IMP mutant phenotype

Genes annotated directly (1):
- GNP2: acts upstream of or within, IMP PMID:35073760
